Set: SARS coronavirus E2 glycoprotein precursor (gene: S) from Virus-Host PPI P-HIPSTer 2020
Species: Homo sapiens
Database: Enrichr library COVID-19 Related Gene Sets 2021
Set type: gene sets from coronavirus studies: infection signatures, host interactors and screen hits
Resource: https://maayanlab.cloud/covid19/

Genes (69):
ACE, ACE2, APP, ARHGEF4, ATM, B2M, BAG3, BRCA1, CD200R1, CD200R1L, CD244, CD4, CD7, CD79B, CD8A, CD8B, CTLA4, ELAVL1, EP300, ESR1, EZR, FLT1, FN1, GPA33, GRB2,
HAPLN2, HSP90AA1, ICOS, IGSF3, IGSF8, IGSF9, KIR3DS1, LILRB1, LILRB2, LSAMP, MIPEP, MPZL1, MPZL3, MSN, MXRA8, NCAN, NPTN, PDCD1, PFAS, PSMD4, SCN2B, SCN3B, SFN, SIGLEC15, SIRPA,
SIRPB2, SIRPD, SRC, STAT1, STAT3, THY1, TREM2, TTN, VCAM1, VPREB3, VSIG4, VSTM2B, VSTM4, YWHAB, YWHAE, YWHAG, YWHAH, YWHAQ, YWHAZ
